Organism: Mus musculus
Source: MSigDB 2026.2.Mm, GO biological process

Members (715):
Fbxo46, Rnf7, Setd2, Prkn, Nudt15, Cop1, Psme1, Ascc2, Ube2n, Rnft2, Glmn, Spopfm2, Rnf7l, Pramel19, Jak2, Kbtbd2, Pmp22, Ufl1, Psma1, Edem2, Fbxl13, Fmr1, Fbxo42, Klhdc1, Mta1,
Xbp1, Prickle1, Rffl, Ecscr, Kbtbd6, Rnf115, Snhg15, Fbxo2, Ranbp9, Ubr5, Ghr, Fbxo44, Fbxl15, Bag5, Ddit3, Nemf, Klhl20, Ipo9, Agt, Znrf2, Spop, Klhl6, Klhl7, Rragc, Naglu,
Stub1, Cd2ap, Bag6, Smurf1, Tmx1, Oog1, Zfp574, Epor, Sel1l, Rnf5, Klhl40, Fbxo38, Dnajc10, Itch, Xpo1, Psmd6, Man1a2, Zswim8, Gna12, Ccin, Eif3h, Rnf180, Rnf4, Faf1, Asb9,
Trim71, Tmtc3, Rnft1, Igf2bp2, Hsp90b1, Ube2b, Pramel43, Clu, Elobl, Srms, Cdk7, Ivns1abp, Smad6, Dlgap1, Ubr4, Hamp2, Faf2, Sec61b, Tlk2, Afg2b, Nhlrc1, Trim30b, Midn, Psmb1, Trib1,
Rxra, Klhl2, Trim72, Foxf2, Kctd2, Stt3b, Asb18, Foxred2, Agap3, Wwtr1, Map3k7, Gsk3b, Rnf187, Fbxo39, Axin2, Fnip1, Klhl9, Fbxl8, Anapc11, Klhl1, Ube4b, Ubb, Fbxo32, Asb2, Klhl29,
Bcap31, Fbxo7, Plk2, Pml, Pja2, Pabir2, Atg7, Trim3, Pramel29, Trim39, Klhl41, Oog2, Nlrp4e, Trf, Skp2, Prkaca, Alad, Set, Ambra1, Spsb3, Fbxo6, Wwp2, Wfs1, Axin1, Gid8,
Ppp2cb, Dtx3, Pramel1, Psma5, Pramel30, Riok3, Psme3ip1, Psmb5, Keap1, Flcn, Ppef1, Tgfb1, Il33, Cav1, Wdr26, Arrb2, Mapk9, Cul4b, Ophn1, Psmd2, Trim25, Erlin2, Lrrk2, Ubr1, Fem1b,
Trem2, Psmb11, Psma7, Tdpoz3, Psmc2, Senp1, Umod, Ube2g2, Klhl3, Aqp11, Ube3d, Znrf1, Sgta, Zdhhc9, Otub1, Huwe1, Rab40c, Fbxl21, Styx, Usp9x, Ccnf, Rnf121, Desi1, Ate1, Nop53,
Bfar, Maea, Psmb2, Hspa1a, Fbxo24, Fbxo10, Det1, Derl3, Trim13, Asb16, Cbx4, Rps6kb1, Fbxo45, Abcg2, Ube2w, Ube2f, Rnf170, Ddi2, Nr1d1, Kat5, Klhdc10, Nsfl1c, Tdpoz8, Trim2, Herc2,
Fhit, Klhl35, Rad23a, Tdpoz4, Cul5, Ltn1, Trim36, Anapc5, Clgn, Csnk2b, Ube2g1, Klhl8, Kctd13, Anapc1, Nrros, Ipp, Fem1c, Wnt10b, Usp26, Rnf216, Bag2, Park7, Psmb10, Psmd10, Stk33,
Psma4, Fbxl19, Armc8, Kif14, Tor1a, Klhl17, Eif2ak3, Nploc4, Cul2, Pramel31, Psen1, Cuedc2, Nhlrc3, Ccar2, Lztr1, Psmc3, Fbxl2, Trim28, Ufd1, Rhbdf1, Dmac2, Klhl21, Kctd17, Selenos, Akt1,
Ankzf1, Psmc4, Lrrc75a, Anapc16, Hectd3, Oog3, Csnk2a2, Pabir1, Fbxl14, Dcaf1, Sirt1, Trib2, Rmnd5b, Dcaf12, Kbtbd8, Nfe2l1, Ppp3ca, Abcb1a, Chfr, Psma6, Sel1l2, Zyg11b, Derl2, Psmc6, Abce1,
Fbxl6, Anapc10, Ube2u, Sh3bgrl, Fbxo4, Arrb1, Birc2, Paqr3, Epo, Psma8, Vhl, Klhl22, Ecrg4, Fbxw11, Usp44, Zfp598, Siah1b, Rnf126, Mapk8, Topors, Dtx1, Fbxl20, Nlrp4a, Usp5, Tdpoz9,
Ddb1, Ubqln2, Rnf103, Klhl13, Rnf145, Pramel28, Osbpl7, Aurka, Rad23b, Csnk1e, Fbxl5, Neurl3, Ube2d3, Derl1, Trib3, Plk3, Ubxn11, Prkca, Plaa, Rnf122, Psma3, Zfand2b, Rpl11, Caml, Man1a,
Man1b1, Rnf181, Abcb1b, Kbtbd7, Zer1, Syvn1, Gid4, Kat2a, Amn1, Ascc3, Klhl15, Mdm2, Cul4a, Peli1, Fbxo27, Uchl5, Sdf2l1, Ubxn2b, Socs5, Ube2h, Smad3, Tdpoz5, Ppp2r5c, Dab2ip, Dvl1,
Csnk1d, Os9, Prpf19, Dnajb2, Kcmf1, Fbxo3, Fbxl22, Plk1, Psmb8, Klhl10, Ube2a, Ywhag, Fbxl17, Pramel51, Dtx4, Pabpn1l, Ubxn7, Gipc1, Oaz1, Fbxl16, Nlrp4c, Tmf1, Fbxo17, Pramel7, Hectd1,
Sharpin, Map1a, Zfand2a, Ctnnb1, Nlrp4f, Pramel40, Ccdc47, Pramel38, Psen2, Cdc34b, Fbxo48, Nupr1, Mtm1, Sumo1, Wac, Pramel24, Phf20l1, Dnaaf4, Ndfip2, Myc, H13, Fbxo9, Sik2, Usp14, Svip,
Btrc, Vcp, Tmem129, Ubac2, Lrrc58, Rchy1, Znrd2, Psmc5, Dtx3l, F8a, Ubqln1, Dda1, Pramel33, Ubr3, Klhl18, Pja1, Rara, Ubxn2a, Cdc34, Fbxl4, Prkaa1, Usp25, Psmd4, Get4, Usp38,
Fzr1, Pramel15, Klhl26, Cdc26, Bbs7, Anapc7, Ncoa3, Pithd1, Rbck1, Calr, Marchf7, Rhbdd1, Kbtbd12, Anapc15, Csnk1a1, Socs2, Dnajb12, Pramel18, Klhl11, Wwp1, Nkd2, Cbfa2t3, Klhl30, Sirt2, Apc2,
Ube2j1, Hspbp1, Fbxo22, Otud5, Ift80, Psmb4, Gclc, Apoe, Pramel53, Prkcg, Socs4, Ube4a, Ube2j2, Arih2, Tbl1xr1, Edem1, Fbxl7, Gan, Cdc20b, Cdc20, Sco1, Fbxl18, Pramel14, Dcaf13, Dtx2,
Asb11, Fbxw8, Marchf8, Psmd7, Trim21, Pramel41, Nfe2l2, Ttc36, Edem3, Trim45, Pramel47, Psmb3, Ubqln4, Klhl32, Zfp418, Ankrd9, Dnajb9, Fem1a, Trim63, Fbxl12, Usp10, Pam, Trip4, Araf, Enc1,
Ercc8, Aup1, Pcbp2, Gpx1, Tnfaip1, Trim9, Clock, Tbl1x, Cdc23, Pramel35, Ubxn6, Socs6, Pramel23, Armc5, Usp7, Ube2d1, Nedd4l, Fbxl9, Anapc13, Cdc27, Tmub1, Psme2, Bcap29, Shh, Ubxn1,
Gsk3a, Crbn, Spopfm3, Siah2, Fbxw7, Gabarapl2, Commd1, Psmb6, Klhl4, Tbx21, Marchf6, Rack1, Kbtbd3, Psmb9, Anapc2, Kctd5, Rhobtb3, Klhdc3, Ubxn10, Hspa1b, Psmd14, Rnf186, Ubr2, Appbp2, Asb7,
Akirin2, Fbxo31, Nccrp1, Psme4, Skp1, Asb14, Fbxw4, Klhl23, Ccdc6, Anapc4, Spsb4, Pbk, Rab40b, Tdpoz2, Rcn3, Epm2a, Psmf1, Znrf4, Src, Tmub2, Dab2, N4bp1, Rnf10, Siah1a, Klhl38,
Spsb1, Erlec1, Psmc1, Smarcc1, Lamp3, Pmaip1, Rnf34, Pramel44, Rybp, Ube2k, Klhdc2, Gba1, Cdc16, Asb1, Sh3rf2, Smurf2, Atxn3, Fbxl3, Rnf41, Brsk2, Klhl24, Psmb7, Fbxo11, Kcne2, Jkamp,
Usp13, Pramel42, Fbxw5, Fbxo28, Klhl28, Mtor, Trpc4ap, Trim38, Ndfip1, Ube2v2, Atm, Cul3, Spsb2, Filip1l, Rmnd5a, Taf9, Ogt, Tdpoz1, Spopl, Pramel26, Ube3a, Erlin1, Naa30, Sirt6, Pramel25,
Gabarap, Ubxn8, Hfe, Fem1al, Psmd1, Rbx1, Ddrgk1, Dcaf11, Ankrd11, Yod1, Pramel11, Klhl42, Pramel46, Tmem67, Foxo4, Pramel16, Ube2i, Trim30a, Psme3, Socs7, Pramel21, Hsp90ab1, Canx, Pramel22, Klhl12,
Nub1, Amfr, Ube2s, Nlrp4b, Pramel45, Traf4, Cep63, Bmal1, Kctd10, Pcnp, Psma2, Ube2c, Brinp1, Sumo2, Ecpas, Elob, Mapk3, Ddi1, Usp19, Cul1, Klhl36, Ubxn4, Rnf40, Trip12, Tmem259,
Eloc, Hspa5, Trim26, Pkd1, Clec16a, Rnf139, Apc, Calr3, Psmd8, Rnf185, Herpud1, Dtl, Pias1, Hamp, Ranbp10

Set: GOBP_PROTEASOMAL_PROTEIN_CATABOLIC_PROCESS
proteasomal protein catabolic process
Exact source: GO:0010498
